# acyl-phosphate glycerol-3-phosphate acyltransferase activity

Organism: Pseudomonas aeruginosa PAO1
Source: Gene Ontology annotations
Aspect: molecular function
Evidence codes: IEA electronic annotation

Catalysis of the reaction: acyl phosphate + sn-glycerol 3-phosphate = 1-acyl-sn-glycerol 3-phosphate + orthophosphate.

Genes annotated directly (1):
- PA0581 (glycerol-3-phosphate acyltransferase PlsY): enables, IEA

Identifier: GO:0043772
Synonyms: acyl-phosphate:glycerol-3-phosphate acyltransferase activity; acylphosphate glycerol-3-phosphate acyltransferase activity; acylphosphate:glycerol-3-phosphate acyltransferase activity
Parent terms: is a acyltransferase activity, transferring groups other than amino-acyl groups
